hydrolethalus syndrome 2
Xenopus tropicalis, Alliance of Genome Resources disease annotations

A hydrolethalus syndrome that has material basis in homozygous or compound heterozygous mutation in the KIF7 gene on chromosome 15q26.1.

Identifier: DOID:0111356
Synonyms: HLS2
Parent terms: is a hydrolethalus syndrome
Evidence codes: IEA electronic annotation

Associated genes (1):
- kif7 (kinesin family member 7): implicated via orthology, IEA based on KIF7 (Hsa)
